medullary thyroid carcinoma
Rattus norvegicus, Rat Genome Database disease ontology annotations

A thyroid gland carcinoma that has material basis in parafollicular cells.

Identifier: DOID:3973
Synonyms: medullary carcinoma of the thyroid gland; medullary thyroid cancer (MTC); parafollicular cell carcinoma; thyroid gland medullary carcinoma; thyroid medullary cancer; thyroid medullary carcinoma
Parent terms: is a thyroid gland carcinoma; is a Medullary Carcinomas
Child terms with annotated genes: familial medullary thyroid carcinoma (4)
Evidence codes: ISO sequence orthology

Genes annotated directly (2):
- Men1 (menin 1): ISO from ClinVar PMID:25741868
- Ret (ret proto-oncogene): ISO from ClinVar PMID:10369718; ISO from CTD PMID:7915165

Further genes annotated to more specific terms (3):
Esr2 Ntrk1 Prlr
